Organism: Homo sapiens
Source: Harmonizome dataset HMDB Metabolites of Enzymes
Set type: metabolite
Association: protein-metabolite associations by manual literature curation
Measurement: association by literature curation

Genes (34):
APOB, PLB1, LIPC, CEL, DGAT2, MOGAT2, MOGAT1, LPL, DGAT1, APOA5, MGLL, LIPE, APOE, CPT2, PNPLA4, CPT1A, LIPA, PNPLA3, CES1, CPT1B, PNLIP, APOC3, APOA4, LIPG, CETP,
P4HB, MOGAT3, PNLIPRP1, CD36, APOA1, MTTP, SLC27A1, LIPF, PNLIPRP2

Gene set: TG(22:0/20:4(8Z,11Z,14Z,17Z)/22:4(7Z,10Z,13Z,16Z))
Link: http://www.hmdb.ca/metabolites/HMDB46897
